regulation of protein ubiquitination involved in ubiquitin-dependent protein catabolic process
Homo sapiens, Harmonizome dataset GO Biological Process Annotations

Any process that modulates the frequency, rate or extent of protein ubiquitination involved in ubiquitin-dependent protein catabolic process. (Gene Ontology, GO_2000058)

Link: http://amigo.geneontology.org/amigo/term/GO:2000058
Set type: biological process
Association: gene-biological process associations from curated gene annotations
Measurement: association by literature curation

Genes (95):
UBE2E1, ANAPC2, CDC23, UBE3A, PSMC3, PTEN, PSMA3, PSMB7, PSMC2, CDC20, PSMA1, PSEN1, PML, WNT1, CLU, PSMC6, ANAPC7, PSMB6, FBXO5, AXIN1, CDK1, PSMB5, PSME4, PSMD12, UBC,
PTK2B, PSMB11, EGF, PSMB8, ANAPC4, PTK2, PSMB4, PSMB3, TRIM67, FBXW7, PSMD8, ANAPC5, CDC26, PSMD9, PSMD1, PSMA4, PSMD11, SUMO3, PSMB1, PSMB10, PSMB9, PSMF1, UBA52, PSMD13, BTRC,
CDK5RAP3, FBXO22, PSMA6, PSMB2, ANAPC1, TRIM39, PSMD10, PSMA5, PSME3, PSME2, FZR1, SMURF1, PSMD7, SUFU, CDC27, PSMD4, SKP1, PSMC4, ANAPC10, HFE, CCDC22, UBE2C, PSMD6, PSMA2, PSMD3,
UBE2D1, PDCL3, CDC16, PLK1, DISC1, RNF139, CUL1, PSMA8, PSMC5, UBB, PSMA7, CCNB1, PSMD5, RPS27A, CAV3, PSME1, PSMD14, PSMD2, ANAPC11, PSMC1
